Organism: Xenopus laevis
Source: Gene Ontology annotations
Aspect: biological process
Evidence codes: IEA electronic annotation; ISS sequence or structural similarity

Genes annotated directly (2):
- bcan.S (brevican S homeolog): acts upstream of or within, IEA
- mettl14.L (methyltransferase 14, N6-adenosine-methyltransferase non-catalytic subunit L homeolog): acts upstream of or within, ISS

Further genes annotated to more specific terms (4):
- cdh2.L (cadherin 2 L homeolog)
- olig2.L (oligodendrocyte lineage transcription factor 2 L homeolog)
- pou2f1.S (POU class 2 homeobox 1 S homeolog)
- sox10.L (SRY-box 10 L homeolog)

GO term: gliogenesis
The process that results in the generation of glial cells. This includes the production of glial progenitors and their differentiation into mature glia.
Identifier: GO:0042063
Synonyms: glial cell generation
Parent terms: is a neurogenesis
Child terms with annotated genes: glial cell differentiation (5)
